Organism: Homo sapiens
Source: DisGeNET, all sources
Class: Neoplastic Process

Score 0.1 to 0.3 (4):
- BRAF (B-Raf proto-oncogene, serine/threonine kinase)
- CTLA4 (cytotoxic T-lymphocyte associated protein 4)
- PDCD1 (programmed cell death 1)
- MAP2K7 (mitogen-activated protein kinase kinase 7)

Score below 0.1, mostly text-mined (69):
- IL2 (interleukin 2)
- NRAS (NRAS proto-oncogene, GTPase)
- CD274 (CD274 molecule)
- KIT (KIT proto-oncogene, receptor tyrosine kinase)
- SGSM3 (small G protein signaling modulator 3)
- BCL2 (BCL2 apoptosis regulator)
- IDO1 (indoleamine 2,3-dioxygenase 1)
- HLA-DOA (major histocompatibility complex, class II, DO alpha)
- IFNA2 (interferon alpha 2)
- IFNB1 (interferon beta 1)
- RAB8A (RAB8A, member RAS oncogene family)
- CXCL5 (C-X-C motif chemokine ligand 5)
- VEGFA (vascular endothelial growth factor A)
- ALK (ALK receptor tyrosine kinase)
- ARAF (A-Raf proto-oncogene, serine/threonine kinase)
- ASAH1 (N-acylsphingosine amidohydrolase 1)
- CSF2 (colony stimulating factor 2)
- CCN2 (cellular communication network factor 2)
- DDX11 (DEAD/H-box helicase 11)
- EGFR (epidermal growth factor receptor)
- EPHB2 (EPH receptor B2)
- EPO (erythropoietin)
- ETFA (electron transfer flavoprotein subunit alpha)
- EZH2 (enhancer of zeste 2 polycomb repressive complex 2 subunit)
- FCGR3A (Fc gamma receptor IIIa)
- FCGR3B (Fc gamma receptor IIIb)
- FGF2 (fibroblast growth factor 2)
- HLA-DRB1 (major histocompatibility complex, class II, DR beta 1)
- HLA-G (major histocompatibility complex, class I, G)
- HPRT1 (hypoxanthine phosphoribosyltransferase 1)
- IFNA1 (interferon alpha 1)
- IFNA13 (interferon alpha 13)
- IFNG (interferon gamma)
- IL10 (interleukin 10)
- KRAS (KRas proto-oncogene, GTPase)
- MET (MET proto-oncogene, receptor tyrosine kinase)
- MGMT (O-6-methylguanine-DNA methyltransferase)
- MMP9 (matrix metallopeptidase 9)
- MMP13 (matrix metallopeptidase 13)
- MUC1 (mucin 1, cell surface associated)
- PAEP (progestagen associated endometrial protein)
- CDK16 (cyclin dependent kinase 16)
- PDE4D (phosphodiesterase 4D)
- PIM1 (Pim-1 proto-oncogene, serine/threonine kinase)
- MAPK1 (mitogen-activated protein kinase 1)
- MAP2K1 (mitogen-activated protein kinase kinase 1)
- PTEN (phosphatase and tensin homolog)
- CCL17 (C-C motif chemokine ligand 17)
- SOX9 (SRY-box transcription factor 9)
- TLR4 (toll like receptor 4)
- TP53 (tumor protein p53)
- ZNF35 (zinc finger protein 35)
- TNFSF11 (TNF superfamily member 11)
- KIF20A (kinesin family member 20A)
- IL24 (interleukin 24)
- IL22 (interleukin 22)
- ZNF654 (zinc finger protein 654)
- ANKRD36B (ankyrin repeat domain 36B)
- IL21 (interleukin 21)
- SCD5 (stearoyl-CoA desaturase 5)
- HAVCR2 (hepatitis A virus cellular receptor 2)
- MARCHF3 (membrane associated ring-CH-type finger 3)
- RBM45 (RNA binding motif protein 45)
- RICTOR (RPTOR independent companion of MTOR complex 2)
- MIR126 (microRNA 126)
- MIR30C1 (microRNA 30c-1)
- MIR30C2 (microRNA 30c-2)
- MIR193B (microRNA 193b)
- MIR576 (microRNA 576)

Disease: Advanced Melanoma
UMLS: C4727838
